cofactor transport (GO:0051181)
Caenorhabditis elegans, WormEnrichr library GO Biological Process AutoRIF Predicted zscore

Set type: genes predicted for the term from their co-expression with genes already linked to it

Genes (200):
mct-4, mrp-1, gei-1, C26D10.6, mgl-2, esyt-2, mbl-1, bug-1, mup-2, ifp-1, lev-11, slo-1, egl-10, cdh-1, unc-68, vab-19, cpna-5, gpa-7, smp-2, deb-1, jph-1, tric-1B.1, unc-53, ncr-1, shl-1,
egl-15, camt-1, hda-4, Y92H12A.2, cfi-1, hif-1, unc-36, sorb-1, nep-21, nep-11, F07A11.4, C34F6.10, W05F2.4, lin-14, ace-2, inx-1, ifb-2, mpz-1, F13D2.1, nep-17, F21D12.3, F32B5.7, gap-1, T01E8.1, tax-6,
myo-2, rig-6, saeg-1, fdgt-1, unc-44, kin-1, ampd-1, bam-2, pxn-1, gcy-12, sma-5, unc-10, myo-1, lec-3, frm-3, eps-8, nhl-1, unc-18, tmem-24, gcy-28, dlk-1, tmc-1, egl-8, cca-1, unc-14,
lin-2, unc-1, gbb-1, mig-39, T28D6.4, nkb-1, unc-80, ketn-1, zfh-2, abts-3, mlk-1, unc-83, F54D1.6, eat-6, ptl-1, unc-79, dapk-1, dyc-1, dpf-1, R07E3.1, egl-2, cor-1, F09B12.3, soc-2, exc-7,
syd-1, mca-2, T21B6.3, dnbp-1, kin-29, hum-5, ifb-1, pat-12, kin-2, gon-1, aex-3, K05F1.6, lgc-39, unc-103, nlg-1, ncs-2, fbxl-4, inx-16, emb-9, ifa-1, him-4, itx-1, unc-9, unc-2, lfi-1,
rskn-2, unc-7, exc-5, T23F2.2, tom-1, dgk-5, unc-104, ceh-18, rpy-1, spv-1, jnk-1, dgk-1, cpna-1, srlf-32, acy-3, trak-1, cfh-1, bar-1, vha-5, atn-1, tpa-1, atgp-1, qui-1, F43B10.1, unc-13,
ifd-1, T13H5.1, lim-9, pde-6, catp-7, pqn-35, kcc-2, ncx-2, let-805, slo-2, pat-2, tba-5, C14H10.3, unc-82, ptp-1, mlc-1, wdr-62, kvs-5, mup-4, pitp-1, hir-1, F21C10.7, tat-2, lev-10, C14A4.12,
nrx-1, pes-7, plc-1, nep-2, fut-8, rhgf-1, alp-1, clip-1, unc-52, mca-3, egl-19, twk-8, nhx-8, fig-1, tns-1, pde-4, Y54F10AM.8, ncx-1, H11E01.3, aat-5, klp-4, rig-3, unc-43, glt-4, vab-10
